Organism: Caenorhabditis elegans
Source: Alliance of Genome Resources disease annotations
Evidence codes: IEA electronic annotation

Associated genes (1):
- snfc-5 (SWI/SNF Subunit INI1 DNA binding domain-containing protein): implicated via orthology, IEA based on SMARCB1 (Hsa), Snr1 (Dme)

Disease: Coffin-Siris syndrome 3
A Coffin-Siris syndrome that has material basis in an autosomal dominant mutation of the SMARCB1 gene on chromosome 22q11.23.
Identifier: DOID:0070045
Synonyms: autosomal dominant mental retardation 15; CSS3; INTELLECTUAL DISABILITY, AUTOSOMAL DOMINANT 15; MRD15; SMARCB1-RELATED BAFOPATHY
Parent terms: is a Coffin-Siris syndrome
